GO term: carnitine metabolic process
Species: Bos taurus
Database: Gene Ontology annotations
Description: The chemical reactions and pathways involving carnitine (hydroxy-trimethyl aminobutyric acid), a compound that participates in the transfer of acyl groups across the inner mitochondrial membrane.
Identifier: GO:0009437
Synonyms: carnitine metabolism; vitamin Bt metabolic process; vitamin Bt metabolism
Parent terms: is a amino-acid betaine metabolic process
Child terms with annotated genes: carnitine metabolic process, CoA-linked (1); carnitine biosynthetic process (4)
Aspect: biological process
Evidence codes: IBA biological aspect of ancestor; IEA electronic annotation; ISS sequence or structural similarity

Genes annotated directly (4):
- CPT1A (carnitine palmitoyltransferase 1A): involved in, IEA
- CPT1B (carnitine palmitoyltransferase 1B): involved in, ISS; IBA
- CPT2 (carnitine palmitoyltransferase 2): involved in, IEA; ISS
- CROT (carnitine O-octanoyltransferase): involved in, ISS

Further genes annotated to more specific terms (5):
CRAT, SLC25A45, ALDH9A1, BBOX1, TMLHE
